GO term: negative regulation of cell activation
Species: Drosophila melanogaster
Database: Gene Ontology annotations
Description: Any process that stops, prevents, or reduces the frequency, rate or extent of cell activation.
Identifier: GO:0050866
Synonyms: down regulation of cell activation; down-regulation of cell activation; downregulation of cell activation
Parent terms: is a negative regulation of cellular process; is a regulation of cell activation; is a negative regulation of multicellular organismal process
Regulates: negatively regulates cell activation
Aspect: biological process
Evidence codes: IEA electronic annotation

Genes annotated directly (1):
- CG5554 (uncharacterized protein): involved in, IEA
